GO term: interleukin-2-mediated signaling pathway
Species: Rattus norvegicus
Database: Gene Ontology annotations
Description: The series of molecular signals initiated by interleukin-2 binding to its receptor on the surface of a cell, and ending with the regulation of a downstream cellular process, e.g. transcription.
Identifier: GO:0038110
Synonyms: IL-2-mediated signaling pathway; interleukin-2-mediated signalling pathway
Parent terms: is a cytokine-mediated signaling pathway; part of cellular response to interleukin-2
Aspect: biological process
Evidence codes: IBA biological aspect of ancestor; IEA electronic annotation; ISO sequence orthology; ISS sequence or structural similarity

Genes annotated directly (8):
- Il2 (interleukin 2): involved in, IBA; IEA; ISO
- Il2ra (interleukin 2 receptor subunit alpha): involved in, IBA; IEA; ISO
- Il2rb (interleukin 2 receptor subunit beta): involved in, ISS; IBA; ISO
- Il2rg (interleukin 2 receptor subunit gamma): involved in, ISO
- Jak1 (Janus kinase 1): involved in, IEA; ISO
- Jak3 (Janus kinase 3): involved in, ISO
- Stat3 (signal transducer and activator of transcription 3): involved in, IEA; ISO
- Stat5a (signal transducer and activator of transcription 5A): involved in, ISO
